Organism: Mus musculus
Source: Enrichr library MGI Mammalian Phenotype Level 4 2024
Set type: genes associated with a phenotype
Resource: http://www.informatics.jax.org/

Genes (28):
- Drc1 (dynein regulatory complex subunit 1)
- Ccdc40 (coiled-coil domain containing 40)
- Pkd2 (polycystin 2, transient receptor potential cation channel)
- Lama5 (laminin, alpha 5)
- Daw1 (dynein assembly factor with WDR repeat domains 1)
- Dand5 (DAN domain family member 5, BMP antagonist)
- Pierce1 (piercer of microtubule wall 1)
- Mgrn1 (mahogunin, ring finger 1)
- Dnai1 (dynein axonemal intermediate chain 1)
- Ift25 (intraflagellar transport 25)
- Dnah5 (dynein, axonemal, heavy chain 5)
- H13 (histocompatibility 13)
- Zic3 (zinc finger protein of the cerebellum 3)
- Ap1b1 (adaptor protein complex AP-1, beta 1 subunit)
- Hhip (Hedgehog-interacting protein)
- Ccdc39 (coiled-coil domain containing 39)
- Tbc1d32 (TBC1 domain family, member 32)
- Mns1 (meiosis-specific nuclear structural protein 1)
- Dynll1 (dynein light chain LC8-type 1)
- Dnah11 (dynein, axonemal, heavy chain 11)
- Invs (inversin)
- Lefty1 (left right determination factor 1)
- Rpgrip1l (Rpgrip1-like)
- Ift140 (intraflagellar transport 140)
- Pcsk6 (proprotein convertase subtilisin/kexin type 6)
- Dnaaf3 (dynein, axonemal assembly factor 3)
- Mks1 (MKS transition zone complex subunit 1)
- Atmin (ATM interactor)

Set: Left Pulmonary Isomerism MP:0003178
